Organism: Homo sapiens
Source: Harmonizome dataset HMDB Metabolites of Enzymes
Set type: metabolite
Association: protein-metabolite associations by manual literature curation
Measurement: association by literature curation

Genes (108):
AGK AKAP13 ARAF ARHGAP29 ARHGAP45 ARHGEF2 ARHGEF28 AWAT1 AWAT2 BRAF CDC42BPA CDC42BPB CDC42BPG CDIPT CDS1 CDS2 CEL CHPT1 CIT DAGLA DAGLB DEF8 DGAT1 DGAT2 DGAT2L6
DGKA DGKB DGKD DGKE DGKG DGKH DGKI DGKK DGKQ GAL3ST1 GMIP KSR1 KSR2 LIPC LIPE LIPF LIPG LPL MOGAT1 MOGAT2 MOGAT3 MYO9B PCYT1A PGS1 PITPNM1
PLCB1 PLCB2 PLCB3 PLCB4 PLCD1 PLCD3 PLCD4 PLCE1 PLCG1 PLCG2 PLCH1 PLCH2 PLCZ1 PLEKHM1 PLEKHM3 PLPP1 PLPP2 PLPP3 PNLIP PNLIPRP1 PNLIPRP2 PNLIPRP3 PNPLA2 PNPLA3 PNPLA4
PRKCA PRKCB PRKCD PRKCE PRKCG PRKCH PRKCI PRKCQ PRKCZ PRKD1 PRKD2 PRKD3 RAF1 RAPGEF2 RASGRP1 RASGRP2 RASGRP4 RASSF1 ROCK1 ROCK2 SGMS1 SGMS2 SLC27A1 STAC3 TNS2
TRPC3 TRPC6 TRPC7 UNC13A UNC13B UNC13C VAV2 VAV3

Set: DG(24:0/0:0/18:4n3)
Link: http://www.hmdb.ca/metabolites/HMDB56129
